Organism: Homo sapiens
Source: Harmonizome dataset HMDB Metabolites of Enzymes
Set type: metabolite
Association: protein-metabolite associations by manual literature curation
Measurement: association by literature curation

Genes (39):
PIGA, CD1E, GM2A, PIGB, NPC2, PIGX, PIGW, PIGY, GBGT1, PIGU, PIGQ, PIGP, CD1C, PIGC, PLEKHA8P1, PIGT, PIGM, GLTP, B3GALT5, LBP, PLEKHA8, PIGO, PIGH, GLTPD2, B3GNT5,
PIGL, PIGS, PIGF, PIGV, CD1B, CPTP, PIGZ, GPAA1, CD1D, PIGG, GBA2, CD1A, PIGN, PIGK

Gene set: Ganglioside GT3 (d18:1/18:1(11Z))
Link: http://www.hmdb.ca/metabolites/HMDB12071
